# deoxyribonucleoside monophosphate catabolic process

Organism: Drosophila melanogaster
Source: Gene Ontology annotations
Aspect: biological process
Evidence codes: IEA electronic annotation; ISS sequence or structural similarity

The chemical reactions and pathways resulting in the breakdown of a deoxyribonucleoside monophosphate, a compound consisting of a nucleobase linked to a deoxyribose sugar esterified with phosphate on the sugar.

Genes annotated directly (1):
- CG11050 (uncharacterized protein): involved in, ISS; IEA

Identifier: GO:0009159
Synonyms: deoxyribonucleoside monophosphate breakdown; deoxyribonucleoside monophosphate catabolism; deoxyribonucleoside monophosphate degradation
Parent terms: is a nucleoside monophosphate catabolic process
